Congenital dyserythropoietic anemia
Homo sapiens, Enrichr library Rare Diseases AutoRIF Gene Lists

Set type: genes associated with a disease
Resource: https://amp.pharm.mssm.edu/geneshot/

Genes (110):
ABO, ACD, AGA, AHSP, AIDA, ALAS2, AQP1, ARID3A, ASF1A, ASL, BOLL, C2, C3, C4B, C5, CAD, CAPS, CAPS2, CAST, CATSPER2, CBL, CD36, CD4, CD44, CD47,
CD55, CD58, CD59, CDA, CDAN1, CDIN1, CKMT1A, CKMT1B, COX4I1, COX4I2, CREB3L2, E2F1, EPB41L1, EPB41L2, EPO, ERFE, FAS, FBLIM1, G6PD, GAL, GATA1, GATA2, GDF15, GPI, HAMP,
HBA2, HFE, HIRA, HJV, HP, IL18, IL1RN, ITCH, KCNN4, KIF11, KIF23, KIT, KLF1, LMAN1, LPIN1, LPIN2, LYN, MAG, MAK, MAN2A1, MAP1B, MCFD2, MSN, MTRR, MVK,
NLRP12, NLRP3, NODAL, PAH, PATJ, PIEZO1, PKLR, PLAGL2, POLE, POLL, POMC, PPIP5K1, PSTPIP2, RET, RHO, SAR1B, SCD, SCT, SEC13, SEC23A, SEC23B, SLC4A1, SPTA1, SRC, STOM,
STRC, SYK, TNF, TYR, UGT1A1, UROS, VIP, VIT, YARS2, ZFPM1
